Organism: Homo sapiens
Source: Enrichr library Rare Diseases AutoRIF ARCHS4 Predictions
Set type: genes associated with a disease
Resource: https://amp.pharm.mssm.edu/geneshot/

Genes (200):
TRIM25, PPP1R18, UNC13D, TMEM127, PTGS1, LYN, ANXA11, FURIN, E2F6P4, MFN2, ITGA2B, RP11-632K20.7, MYO18A, PF4V1, VSIR, CTDSP1, KLF13, NAT8B, RASA3, RP11-578F21.9, BTK, ZNF185, FRMD3, CYB5R1, MAP3K3,
TBC1D2B, STAT6, FLII, CAVIN2, RP11-1180F24.1, VASP, LIMS1, DAPP1, HACD4, TBXAS1, GP6, DOCK2, STX11, IKBKG, DDX11L2, RGS10, PRKCD, FAXDC2, AKAP19, SELP, DYSF, PTPRJ, KIF28P, MSN, PTCRA,
CLEC1B, SLC10A3, VCL, MYH9, PLEK, BEND2, PCGF5, LGALS12, GP1BA, PPBPP2, ELF4, ADIPOR1, TMBIM1, FBRS, ISY1-RAB43, CETP, PF4, AHNAK, RAB37, IGF2R, RIN3, PACSIN2, GRK2, DDX11L9, PTPN18,
ANO6, SPX, MCL1, STIM1, STK40, WDTC1, XK, P2RY12, GAS2L1, PSTPIP2, LRRC32, TREML3P, ITGB3, EHBP1L1, MINDY1, GGTA1P, CTSA, CNST, XXBAC-BPG32J3.20, STOM, PTP4A2P2, TMEM40, GP9, CAPN1, MGAT1,
GRAP2, C11orf21, GMPR, PPBP, RSU1, TREML1, HLA-E, TGOLN2, CHPF2, SMOX, LRP10, DDX11L10, LPCAT2, GNAI2, PEAR1, PKHD1L1, H2AC6, P2RX1, TUBB1, R3HDM4, YBX3, ACTN1, RXRA, RAB27B, TEP1,
CABP5, ARHGEF2, SCGB1C2, CCND3, PICALM, ZDHHC5, ARPC1B, ELOVL7, SBNO2, VSIG2, ARAP1, CMTM5, FOSL2, WIPF1, NFE2, MAX, MOB3C, MTPN, PPP6R1, WDR1, CTDSPL, MINK1, FERMT3, NUCB1, MAPKAPK2,
RGS18, STAT5B, AQP10, IL17RA, TRIM40, DNASE1L1, ZYX, MAP3K7CL, NCOA4, ACRBP, MPIG6B, PIK3CG, RNF11, MBNL1, DDX11L1, IRAK3, TUBA4A, PLCB2, MEF2D, NCBP2L, TAL1, TGFB1, PRKACA, MARCHF2, GSTA6P,
MPP1, STXBP2, LY6G6F, SLFN14, ALOX12, SMIM5, RUFY1, GFI1B, CXCR2P1, MYO9B, ABLIM3, TMEM140, MFAP3L, TAGLN2, SH3BGRL2, LEPROT, MMD, SUN2, TUBA8, NBEAL2, SCGB1C1, TLN1, ARHGAP6, TRAPPC10, DNM2

Gene set: MYH9 related thrombocytopenia
